Organism: Homo sapiens
Source: Harmonizome dataset GO Molecular Function Annotations 2025
Set type: molecular function
Association: gene-molecular function associations from curated gene annotations
Measurement: association by literature curation

Genes (40):
UBE2E1, UBE2B, UBE2L5, UBE2C, UBE2E3, BIRC6, UBE2T, UBE2Z, UBE2D2, UBE2L6, UBE2A, UBE2O, UBE2G2, UBE2NL, UFC1, UBE2J2, UBE2L3, UBE2E2, ATG3, UBE2Q2, UBE2N, UBE2S, UBE2Q1, AKTIP, UBE2K,
ATG10, UBE2D4, UBE2QL1, UBE2W, UBE2G1, TAF1, UBE2U, UBE2D3, UBE2I, UBE2J1, UBE2F, CDC34, UBE2D1, UBE2H, UBE2R2

Set: ubiquitin-like protein conjugating enzyme activity
Link: http://amigo.geneontology.org/amigo/term/GO:0061650
